Organism: Macaca mulatta
Source: Gene Ontology annotations
Aspect: cellular component
Evidence codes: IEA electronic annotation

Genes annotated directly (1):
- PYCR1: part of, IEA

GO term: pyrroline-5-carboxylate reductase complex
A protein complex which is capable of pyrroline-5-carboxylate reductase activity.
Identifier: GO:1902792
Parent terms: is a oxidoreductase complex
